Organism: Homo sapiens
Source: Harmonizome dataset PFOCR Pathway Figure Associations 2024
Set type: pathway
Association: protein-pathway associations extracted from figures in published literature
Measurement: association by literature curation

Genes (88):
ADAMTS14 ADCY4 ALDOC APOL6 ATOH8 BAMBI BDNF BGN BLVRB BMPER CA9 CACNA1A CCN2 CCNB2 CCND1 CD226 CDC25C CDH2 CDKN3 CENPH CEP70 CHST2 CHSY3 CPS1 CX3CL1
CYP4F11 DTNA EDN1 FAT4 FGF1 FGF7 FLNC FN1 FZD8 GBP2 GBP4 GDNF GSTA4 GSTO2 GUCY1A2 H2BC12 HAS2 HAUS4 HS3ST3A1 ID4 IDS IL6 IRF5 ITGA1 JAM2
JUN KALRN LCP1 MGST1 MMP16 MRAS NEK2 NR4A3 NTNG1 OXTR PITX2 PLA2G4C PLCB4 PPP1R3C PPP2R5A PRKD1 PRR9 PTTG1 PTX3 RGS4 RORA RPA3 SCN8A SCUBE3 SELPLG
SNTB1 SPC24 SPRR4 ST3GAL1 TAGLN TGFB2 TLN2 TLR1 TPM1 VIM WNT5B WWC1 XYLT1

Gene list: PMC10970410__F8
Transcriptional Regulatory Networks (TRNs) based on DE pcRNAs common to KLF4KD and MXD4KD cells, in association with lncRNAs (Pathway Figure Optical Character Recognition, )
Study: PMC10970410
Link: https://pfocr.wikipathways.org/figures/PMC10970410__F8.html
